GO term: postsynaptic actin cytoskeleton organization
Species: Sus scrofa
Database: Gene Ontology annotations
Description: A process that is carried out at the cellular level which results in the assembly, arrangement of constituent parts, or disassembly of cytoskeletal structures comprising actin filaments and their associated proteins in the postsynaptic actin cytoskeleton.
Identifier: GO:0098974
Parent terms: is a actin cytoskeleton organization; is a postsynaptic cytoskeleton organization
Aspect: biological process
Evidence codes: IBA biological aspect of ancestor; IEA electronic annotation

Genes annotated directly (1):
- DBNL (drebrin like): involved in, IBA

Genes annotated directly: involved in, IEA (8):
ACTB, ACTBL2, ACTE1, ACTL8, EZR, RAC3, SRCIN1, WASF2
